Organism: Homo sapiens
Source: KEA3, mentha library
Content: binding partners from mentha

Interacting proteins (22):
- TTC3 (tetratricopeptide repeat domain 3)
- AKT1 (AKT serine/threonine kinase 1)
- NUDCD1 (NudC domain containing 1)
- FKBP5 (FKBP prolyl isomerase 5)
- GSK3B (glycogen synthase kinase 3 beta)
- SNX8 (sorting nexin 8)
- PIANP (PILR alpha associated neural protein)
- PRKCZ (protein kinase C zeta)
- CDC37 (cell division cycle 37, HSP90 cochaperone)
- PKM (pyruvate kinase M1/2)
- NEDD4L (NEDD4 like E3 ubiquitin protein ligase)
- PLEKHO1 (pleckstrin homology domain containing O1)
- CASP3 (caspase 3)
- PPP2CA (protein phosphatase 2 catalytic subunit alpha)
- EIF4EBP1 (eukaryotic translation initiation factor 4E binding protein 1)
- RPE (ribulose-5-phosphate-3-epimerase)
- TOX2 (TOX high mobility group box family member 2)
- TCL1A (TCL1 family AKT coactivator A)
- HSP90AA1 (heat shock protein 90 alpha family class A member 1)
- HSP90AB1 (heat shock protein 90 alpha family class B member 1)
- NEDD4 (NEDD4 E3 ubiquitin protein ligase)
- PRMT6 (protein arginine methyltransferase 6)

Kinase: AKT3 (AKT serine/threonine kinase 3)
